N-(4-Methylbenzenesulfonyl)guanidine
Homo sapiens, Probes & Drugs

Targets (4):
- F2 (coagulation factor II, thrombin): biochemical pActivity 6.54
- PRSS1 (serine protease 1): biochemical pActivity 5.74
- PRSS2 (serine protease 2): biochemical pActivity 5.74
- PRSS3 (serine protease 3): biochemical pActivity 5.74
